Organism: Rattus norvegicus
Source: Rat Genome Database disease ontology annotations
Evidence codes: ISO sequence orthology

Genes annotated directly (5):
- F5 (coagulation factor V): ISO from ClinVar PMID:11950065
- F13a1 (coagulation factor XIII A1 chain): ISO from OMIM; ISO from ClinVar PMID:25741868
- F2 (coagulation factor II, thrombin): ISO from OMIM; ISO from ClinVar PMID:14629473
- Habp2 (hyaluronan binding protein 2): susceptibility, ISO from OMIM
- Mthfr (methylenetetrahydrofolate reductase): ISO from OMIM; ISO from ClinVar PMID:15048559

Disease: thrombophilia due to thrombin defect
A thrombophilia characterized by recurrent thrombophilia that has material basis in heterozygous mutation in F2 on chromosome 11p11.2.
Identifier: DOID:0111907
Synonyms: hyperprothrombinemia; prothrombin G20210a thrombophilia; prothrombin-related thrombophilia; prothrombin thrombophilia; THPH1; thrombophilia due to factor 2 defect
Parent terms: is a autosomal dominant disease; is a thrombophilia
